Organism: Aspergillus nidulans FGSC A4
Source: Gene Ontology annotations
Aspect: biological process
Evidence codes: IBA biological aspect of ancestor

Genes annotated directly (1):
- ANIA_04998 (protein gapA): involved in, IBA

GO term: negative regulation of Ras protein signal transduction
Any process that stops, prevents, or reduces the frequency, rate or extent of Ras protein signal transduction.
Identifier: GO:0046580
Synonyms: down regulation of Ras protein signal transduction; down-regulation of Ras protein signal transduction; downregulation of Ras protein signal transduction
Parent terms: is a regulation of Ras protein signal transduction; is a negative regulation of small GTPase mediated signal transduction
Regulates: negatively regulates Ras protein signal transduction
